SF3B3
Homo sapiens, Enrichr library huMAP

Set type: proteins that physically interact with the named protein or belong to its complex
Resource: http://proteincomplexes.org/

Genes (32):
CCDC97 CDC5L CPSF6 DDX23 DHX15 EIF2S2 KPNB1 PHF5A PPM1G PRPF19 PRPF31 PRPF40A PRPF8 PSIP1 SART1 SF3A1 SF3A2 SF3A3 SF3B2 SF3B4 SF3B5 SMNDC1 SNRPB2 SNRPD1 SNRPD2
SPTBN1 SRRT TCERG1 THOC2 U2SURP VCP XAB2
